Apoptosis suppressors, FerrDb: gene and evidence
Organism: Homo sapiens

PRKAA1: GOBP: negative regulation of apoptotic process [PRKAA1 inhibits Apoptosis; go]
GOLPH3: GOBP: negative regulation of apoptotic process [GOLPH3 inhibits Apoptosis; go]
RAMP2: GOBP: negative regulation of apoptotic process [RAMP2 inhibits Apoptosis; go]
CRYAA: GOBP: negative regulation of apoptotic process [CRYAA inhibits Apoptosis; go]
GREM1: GOBP: negative regulation of apoptotic process [GREM1 inhibits Apoptosis; go]
COL2A1: GOBP: negative regulation of apoptotic process [COL2A1 inhibits Apoptosis; go]
CIDEA: GOBP: negative regulation of apoptotic process [CIDEA inhibits Apoptosis; go]
SELENOS: GOBP: negative regulation of apoptotic process [SELENOS inhibits Apoptosis; go]
NRBP2: GOBP: negative regulation of apoptotic process [NRBP2 inhibits Apoptosis; go]
DAB2: GOBP: negative regulation of apoptotic process [DAB2 inhibits Apoptosis; go]
THBS1: GOBP: negative regulation of apoptotic process [THBS1 inhibits Apoptosis; go]
BMP4: GOBP: negative regulation of apoptotic process [BMP4 inhibits Apoptosis; go]
PRAMEF9: GOBP: negative regulation of apoptotic process [PRAMEF9 inhibits Apoptosis; go]
MIF: GOBP: negative regulation of apoptotic process [MIF inhibits Apoptosis; go]
TFRC: GOBP: negative regulation of apoptotic process [TFRC inhibits Apoptosis; go]
AQP1: GOBP: negative regulation of apoptotic process [AQP1 inhibits Apoptosis; go]
CD40LG: GOBP: negative regulation of apoptotic process [CD40LG inhibits Apoptosis; go]
APOH: GOBP: negative regulation of apoptotic process [APOH inhibits Apoptosis; go]
BID: GOBP: negative regulation of apoptotic process [BID inhibits Apoptosis; go]
PAGE4: GOBP: negative regulation of apoptotic process [PAGE4 inhibits Apoptosis; go]
PRAMEF11: GOBP: negative regulation of apoptotic process [PRAMEF11 inhibits Apoptosis; go]
PRAMEF2: GOBP: negative regulation of apoptotic process [PRAMEF2 inhibits Apoptosis; go]
PRAMEF4: GOBP: negative regulation of apoptotic process [PRAMEF4 inhibits Apoptosis; go]
PRAMEF10: GOBP: negative regulation of apoptotic process [PRAMEF10 inhibits Apoptosis; go]
CCND1: GOBP: negative regulation of apoptotic process [CCND1 inhibits Apoptosis; go]
